Phenotype: aggregated mtDNA
Species: Schizosaccharomyces pombe
Database: PomBase single-locus phenotype annotations
Description: A physical cellular phenotype observed in the vegetative growth phase of the life cycle in which mitochondrial DNA molecules are interlinked by unresolved recombination junctions.
Identifier: FYPO:0003766
Synonyms: aggregated mitochondrial chromosomes; aggregated mitochondrial DNA; aggregated mtDNA during vegetative growth; interlinked mtDNA
Parent terms: is a abnormal chromosome morphology during vegetative growth

Genes whose perturbation gives this phenotype (2):
- cce1 (cruciform cutting endonuclease Cce1): cce1deltaSAP+delta244-258 (partial_amino_acid_deletion, Not assayed or wild type, gel electrophoresis) PMID:12823554; cce1deltaSAP (partial_amino_acid_deletion, Not assayed or wild type, gel electrophoresis) PMID:12823554; cce1delta (deletion, gel electrophoresis) PMID:10954073; 1 more
- oca3 (TPR repeat-containing protein Oca3): oca3delta (deletion, microscopy) PMID:40124504
